Phenotype: hyperchromic macrocytic anemia
Species: Mus musculus
Database: Mouse Genome Informatics, Mammalian Phenotype annotations of single-gene genotypes
Description: deficiency of red blood cells in which the remaining circulating erythrocyte corpuscular volume is larger than normal and the total amount of hemoglobin per cell is increased, but the percentage of hemoglobin per cell is usually in the normochromic range
Identifier: MP:0008945
Synonyms: hyperchromic macrocytic anaemia
Parent terms: is a macrocytic anemia

Genes whose perturbation gives this phenotype (2):
- Fbxo7 (F-box protein 7): Fbxo7<tm1a(EUCOMM)Wtsi>/Fbxo7<tm1a(EUCOMM)Wtsi> PMID:30840666
- Flvcr1 (feline leukemia virus subgroup C cellular receptor 1): Flvcr1<tm1.1Jlab>/Flvcr1<tm1.1Jlab> PMID:18258918
